Organism: Homo sapiens
Source: DSigDB
Evidence: ChEMBL activity

Targets (1):
- HSD11B1 (hydroxysteroid 11-beta dehydrogenase 1)

Compound: CHEMBL604538
